estradiol cypionate
Homo sapiens, DSigDB

Evidence: PubChem bioassay activity

Targets (1):
- STK33 (serine/threonine kinase 33)
